Organism: Homo sapiens
Source: Harmonizome dataset InterPro Predicted Protein Domain Annotations
Set type: protein domain
Association: protein-protein domain associations by sequence similarity to domain signatures
Measurement: association by computational motif search

Genes (7):
LHFPL1 LHFPL6 LHFPL7 LHFPL3 LHFPL5 LHFPL4 LHFPL2

Gene list: Lipoma HMGIC fusion partner-like protein
Link: https://www.ebi.ac.uk/interpro/entry/IPR019372
